# proteoglycan catabolic process

Organism: Homo sapiens
Source: Harmonizome dataset GO Biological Process Annotations 2023
Set type: biological process
Association: gene-biological process associations from curated gene annotations
Measurement: association by literature curation

The chemical reactions and pathways resulting in the breakdown of proteoglycans, any glycoprotein in which the carbohydrate units are glycosaminoglycans. (Gene Ontology, GO_0030167)

Genes (7):
ADAMTS12 GPC1 NAGLU IDUA GLB1 HPSE SGSH

Link: http://amigo.geneontology.org/amigo/term/GO_0030167
